KLHL6 (Homo sapiens): relations recorded in MSigDB transcription factor motif sets

KLHL6 has its expression controlled by CEBPB; LEF1.